# LOC100506548

Organism: Homo sapiens
Source: miEAA, NPInter precursor

microRNAs (6):
- hsa-mir-181c
- hsa-mir-181d
- hsa-mir-210
- hsa-mir-222
- hsa-mir-320a
- hsa-mir-6807
